microRNA set: TSPAN33
Species: Homo sapiens
Database: miEAA, NPInter mature

microRNAs (30):
- hsa-miR-10a-3p
- hsa-miR-10b-3p
- hsa-miR-24-2-5p
- hsa-miR-1321
- hsa-miR-429
- hsa-miR-2110
- hsa-miR-23b-3p
- hsa-miR-4270
- hsa-miR-200b-3p
- hsa-miR-92a-2-5p
- hsa-miR-892b
- hsa-miR-2276-3p
- hsa-miR-149-3p
- hsa-miR-135a-3p
- hsa-miR-92a-1-5p
- hsa-miR-345-5p
- hsa-miR-3154
- hsa-miR-505-3p
- hsa-miR-509-3-5p
- hsa-miR-23a-3p
- hsa-miR-25-3p
- hsa-miR-4264
- hsa-miR-4313
- hsa-miR-145-3p
- hsa-miR-200c-3p
- hsa-miR-4271
- hsa-miR-137-3p
- hsa-miR-509-3p
- hsa-miR-4253
- hsa-miR-491-3p
